Organism: Homo sapiens
Source: Enrichr library Orphanet Augmented 2021
Set type: genes associated with a disease
Resource: http://www.orphadata.org/

Genes (105):
- SORCS1 (sortilin related VPS10 domain containing receptor 1)
- SEZ6L (seizure related 6 homolog like)
- GALNT17 (polypeptide N-acetylgalactosaminyltransferase 17)
- CERS1 (ceramide synthase 1)
- COL9A3 (collagen type IX alpha 3 chain)
- KCNIP1 (potassium voltage-gated channel interacting protein 1)
- LZTS1 (leucine zipper tumor suppressor 1)
- NTM (neurotrimin)
- LRRTM1 (leucine rich repeat transmembrane neuronal 1)
- CACNG7 (calcium voltage-gated channel auxiliary subunit gamma 7)
- CRB2 (crumbs cell polarity complex component 2)
- OPCML (opioid binding protein/cell adhesion molecule like)
- NLGN3 (neuroligin 3)
- UNC5D (unc-5 netrin receptor D)
- PHF21B (PHD finger protein 21B)
- CAMKV (CaM kinase like vesicle associated)
- TCEAL7 (transcription elongation factor A like 7)
- NACAD (NAC alpha domain containing)
- COL9A2 (collagen type IX alpha 2 chain)
- NKAIN4 (sodium/potassium transporting ATPase interacting 4)
- RGS8 (regulator of G protein signaling 8)
- TMEM200C (transmembrane protein 200C)
- BTBD17 (BTB domain containing 17)
- NRXN2 (neurexin 2)
- KIF1A (kinesin family member 1A)
- ZNF423 (zinc finger protein 423)
- PTPRZ1 (protein tyrosine phosphatase receptor type Z1)
- PCDH8 (protocadherin 8)
- FXYD6 (FXYD domain containing ion transport regulator 6)
- IGDCC3 (immunoglobulin superfamily DCC subclass member 3)
- COL2A1 (collagen type II alpha 1 chain)
- TTYH1 (tweety family member 1)
- EFS (embryonal Fyn-associated substrate)
- STMN2 (stathmin 2)
- COL11A1 (collagen type XI alpha 1 chain)
- PTN (pleiotrophin)
- SEMA5B (semaphorin 5B)
- IGLON5 (IgLON family member 5)
- HAPLN4 (hyaluronan and proteoglycan link protein 4)
- KCNQ2 (potassium voltage-gated channel subfamily Q member 2)
- TCEAL5 (transcription elongation factor A like 5)
- GRIK3 (glutamate ionotropic receptor kainate type subunit 3)
- PCYT1B (phosphate cytidylyltransferase 1B, choline)
- ASTN1 (astrotactin 1)
- TRO (trophinin)
- SYT6 (synaptotagmin 6)
- IGDCC4 (immunoglobulin superfamily DCC subclass member 4)
- COL11A2 (collagen type XI alpha 2 chain)
- ATP1A2 (ATPase Na+/K+ transporting subunit alpha 2)
- CRMP1 (collapsin response mediator protein 1)
- GRID2 (glutamate ionotropic receptor delta type subunit 2)
- NCAN (neurocan)
- SAMD14 (sterile alpha motif domain containing 14)
- SALL3 (spalt like transcription factor 3)
- COL26A1 (collagen type XXVI alpha 1 chain)
- SALL1 (spalt like transcription factor 1)
- MAGED4 (MAGE family member D4)
- RCOR2 (REST corepressor 2)
- MAGEL2 (MAGE family member L2)
- GAL3ST3 (galactose-3-O-sulfotransferase 3)
- COL9A1 (collagen type IX alpha 1 chain)
- TUBB2B (tubulin beta 2B class IIb)
- GAP43 (growth associated protein 43)
- CTNND2 (catenin delta 2)
- FAT3 (FAT atypical cadherin 3)
- CNTN2 (contactin 2)
- CADM3 (cell adhesion molecule 3)
- TMEM132D (transmembrane protein 132D)
- SFRP2 (secreted frizzled related protein 2)
- GPM6B (glycoprotein M6B)
- CLIP3 (CAP-Gly domain containing linker protein 3)
- PLP1 (proteolipid protein 1)
- TRIL (TLR4 interactor with leucine rich repeats)
- PURG (purine rich element binding protein G)
- PTPRN (protein tyrosine phosphatase receptor type N)
- BRSK1 (BR serine/threonine kinase 1)
- GRIK5 (glutamate ionotropic receptor kainate type subunit 5)
- LINGO1 (leucine rich repeat and Ig domain containing 1)
- FABP7 (fatty acid binding protein 7)
- FBN3 (fibrillin 3)
- TAFA5 (TAFA chemokine like family member 5)
- CNMD (chondromodulin)
- TCEAL2 (transcription elongation factor A like 2)
- SLC35F1 (solute carrier family 35 member F1)
- ATP1B2 (ATPase Na+/K+ transporting subunit beta 2)
- MAGED4B (MAGE family member D4B)
- PIANP (PILR alpha associated neural protein)
- SYNDIG1 (synapse differentiation inducing 1)
- CRABP1 (cellular retinoic acid binding protein 1)
- JPH4 (junctophilin 4)
- LRRC4B (leucine rich repeat containing 4B)
- SV2A (synaptic vesicle glycoprotein 2A)
- MEGF10 (multiple EGF like domains 10)
- TMEM151B (transmembrane protein 151B)
- LOXL3 (lysyl oxidase like 3)
- KLHDC8A (kelch domain containing 8A)
- DIRAS1 (DIRAS family GTPase 1)
- LSAMP (limbic system associated membrane protein)
- VAT1L (vesicle amine transport 1 like)
- ADCY8 (adenylate cyclase 8)
- ITGA7 (integrin subunit alpha 7)
- NLGN4X (neuroligin 4 X-linked)
- PSD2 (pleckstrin and Sec7 domain containing 2)
- GUCA1A (guanylate cyclase activator 1A)
- SOX8 (SRY-box transcription factor 8)

Set: Autosomal recessive Stickler syndrome ORPHA:250984
